Organism: Arabidopsis thaliana
Source: miEAA, GO Annotations indirect mature

microRNAs (1):
- ath-miR159a

microRNA set: positive regulation of abscisic acid-activated signaling pathway (GO:0009789)
